Organism: Homo sapiens
Source: Enrichr library GWAS Catalog 2025
Set type: genes mapped to variants associated with a trait
Resource: https://www.ebi.ac.uk/gwas

Genes (104):
TERT, JAML, SPC25, RREB1, GC, MEAK7, AHI1, SH2B3, NPC1, ABO, S1PR2, SLC22A4, CRK, HNF4A, EHD4, VMP1, LY75, ACKR2, RAD51B, ABCA7, CXCR2, GLMN, TNFRSF10C, RASA2, PMPCA,
PTPN22, TADA2B, ARK2N, VEGFA, CDK6, PIGL, ZBTB16, CANX, DOCK8, LEPR, ATXN1, JMJD1C, FADS2, CD300LF, IL1RN, HBS1L, NAA38, GFI1B, LY75-CD302, RAB37, CXCL2, MAPK4, MARK4, ETS1, LYN,
TBC1D8, PNKD, CCDC125, NOSTRIN, S1PR4, IFITM2, FADS1, MPO, FCGR2B, SLC25A24, CXCL12, USP50, PCGF3, ACKR1, HLA-C, CXCL6, MAST2, ACVRL1, SLC12A7, CHD7, BCL2L13, NOXRED1, THADA, PRTFDC1, CREB5,
PLAUR, ADGRL4, CDC42BPA, TNFSF13B, RCBTB1, SPHK2, VSIR, FLT3, IL17RA, INPP5E, HECTD4, STXBP6, CSF3R, ARHGAP23, TNS3, FAM186A, GCKR, CHSY1, PXYLP1, CSNK1G1, EML6, ITGAL, CSF3, SAMD15, RBPMS,
CRHR1, NLRP3, MYO1G, RIN3

Set: MYELOID WHITE CELL COUNT
